developmental and epileptic encephalopathy 48
Homo sapiens, Alliance of Genome Resources disease annotations

A developmental and epileptic encephalopathy characterized by seizure onset before 1 year of age, global developmental delay, intellectual disability, absent speech, and minimal or absent motor development that has material basis in homozygous or compound heterozygous mutation in the AP3B2 gene on chromosome 15q25.

Identifier: DOID:0080448
Synonyms: AP3B2-RELATED CONDITION; DEE48; early infantile epileptic encephalopathy 48; EIEE48
Parent terms: is a early infantile epileptic encephalopathy; is a autosomal recessive disease; is a developmental and epileptic encephalopathy
Evidence codes: IAGP association of genotype and phenotype

Associated genes (1):
- AP3B2 (adaptor related protein complex 3 subunit beta 2): implicated, IAGP
